Set: cytoskeleton
Species: Homo sapiens
Database: Harmonizome dataset COMPARTMENTS Curated Protein Localization Evidence Scores
Description: Any of the various filamentous elements that form the internal framework of cells, and typically remain after treatment of the cells with mild detergent to remove membrane constituents and soluble components of the cytoplasm. The term embraces intermediate filaments, microfilaments, microtubules, the microtrabecular lattice, and other structures characterized by a polymeric filamentous nature and long-range order within the cell. The various elements of the cytoskeleton not only serve in the maintenance of cellular shape but also have roles in other cellular functions, including cellular movement, cell division, endocytosis, and movement of organelles. (Gene Ontology, GO_0005856)
Set type: cellular component
Association: protein-cellular component associations by integrating evidence from manual literature curation
Measurement: association by literature curation

Genes (1857):
PRKAR2A, PRKAR2B, CALM2, CALM3, CALM1, DLGAP2, DLGAP5, LRRC26, FHOD1, PLA2G3, CCDC78, MAP10, MAP1S, CCP110, EPB41L1, PCNA, PCNT, ANKS1B, NDEL1, DYNC1I1, DYNC1I2, SKA1, SKA3, SKA2, MPHOSPH9,
GAS2L3, ZW10, TNNT1, CDC42EP4, XRCC2, ADCY10, CLMP, RIPK2, SRCIN1, MMS19, FBF1, ACTN2, EZR, ABLIM1, ABLIM3, ABLIM2, RAB6C, SPDL1, SPTA1, POC1A, POC1B, MARK4, MARK2, TUBA1C, TUBA1B,
TUBA1A, AIF1, STOM, CEP43, PFN2, NUP62, SSX2IP, DCXR, SPAST, CEP128, CEP120, CALCOCO2, SDCCAG8, RIF1, NLGN4X, B9D2, KRIT1, NDE1, NUDC, DYNLT3, KIFC3, ROCK2, CAMSAP1, ARL3, ARL2,
ARL6, SLC4A1, DCTN2, DCTN3, DCTN1, DCTN6, DCTN4, DCTN5, KNTC1, AHI1, STIM1, TBCCD1, MAP6, MAP7, MAP4, PTPN23, DAAM1, MAPT, CDCA8, MAD2L2, MAD2L1, DYNLL1, DYNLL2, TTC17, TTC19,
OBSL1, CATIP, PCM1, MAD2L1P1, TGFB1I1, RMDN3, MTUS1, CEP112, DST, DSP, CAPZA1, CCDC77, KIAA0753, KRT6C, PINX1, MAPK3, MAPK1, ALMS1, NEDD9, NEDD1, RAB29, SKI, GEM, DENND2A, CHMP1A,
ODF2, CNTLN, TMSB4X, CIAO2B, DIAPH1, TRIM55, TRIM54, PARD3, CEP192, CBX3, CBX1, ERCC2, B9D1, CKAP2, CKAP4, CKAP5, BCL2L1, MEFV, SLAIN2, ABL1, ABL2, HNRNPK, ARL2BP, HOOK2, TMEM67,
JAKMIP1, TPGS1, CYP2A6, DCLK2, CLTCL1, STK38L, CNOT12, MPLKIP, CEP250, ACTC1, RAD51D, S100A12, KLHL4, KLHL5, KLHL2, KLHL1, SYNE1, SYNE2, DAPK1, FLNA, RPGRIP1L, CEP350, TUBB, HDAC3, HDAC6,
CSTA, MAP3K11, CTNNA1, SYNM, DNAH17, TUBA8, RGS14, ODF2L, MZT2A, MZT2B, DHX9, GTSE1, MYO3B, APC, CLIC4, CLIC5, SBDS, NSUN2, VIL1, ATAT1, ARHGAP21, ARHGAP24, DYNC1LI1, DYNC1LI2, PKD2,
PRKACA, PRKACB, CSNK1A1, LRRC45, LRRC49, CNTROB, LLGL1, LMNA, KRT3, KRT7, KRT5, KRT4, SPTBN5, SPTBN4, SPTBN2, BAIAP2, NUP85, CABP1, HYLS1, RNF19A, KLHL27, NEK6, NEK7, NEK2, CCSAP,
CCDC8, AURKA, AURKB, AURKC, KRT16, KRT14, KRT13, KRT10, KRT18, PTPN3, HSPB1, PBXIP1, ARFGEF2, KIF4A, DMTN, ACTR1B, ACTR1A, TMSB10, RAP1GAP2, PEAK1, LPXN, TBCA, ALOX15B, DISC1, INCENP,
GPER1, ARHGEF2, MAEA, RAB8B, RAB8A, CEP76, CEP70, CEP72, CEP78, KAZN, PAFAH1B1, ACTB, STARD9, CSPP1, USP33, PIN4, CCDC28B, GSK3B, CDC42SE2, CDC42SE1, RADIL, NOS3, CEP170, CIAO1, PARP4,
REEP2, TSKS, FER, FES, DLG1, RCC2, BIN3, BIN2, CIB1, SVIL, C10orf90, ENKD1, UBR4, CCNF, CDC25B, DLG4, CAPZB, KIF18A, KIF18B, TGM1, RAB28, ANXA1, SASS6, PGM5, CDC27,
PPP1R12A, PXN, CEP95, ZFYVE19, SCLT1, PFN1, RIGI, DNAH1, DNAH7, DNAH8, CKAP2L, RP2, CALD1, SYMPK, DTNBP1, CDC14A, FLNB, LANCL2, SCTR, DCAF12, WRN, KLHL21, KLHL22, POLB, PRC1,
KIF14, KIF15, KIF11, PSEN2, PSEN1, MKS1, SMTN, NEFL, NEFH, CLASP2, CLASP1, NCS1, PRPF19, TRAF5, CEP44, CEP41, TPR, SCIN, PSRC1, SRPRB, MASTL, WAS, TLN2, LCK, FAM161A,
ECPAS, SGCD, NUMA1, DGKQ, IQCB1, BLOC1S2, DNAH2, ANK1, CPAP, CENPF, CENPE, SSH2, SSH1, CENPV, MYO9B, MYO9A, DCLRE1B, UPP2, SPAG5, CIMAP1D, EVPL, GEN1, TPPP, MYL7, FAM110C,
SPTB, SNTG1, SNTG2, MYLK, CORO2B, DNAH3, MAP2K2, LUZP6, MTCL1, RAC3, VCL, TUBG1, TUBG2, UXT, UTRN, MYO1F, MYO1E, MYO1C, MYO1A, CEP57, CEP55, EVI5, TERF1, RASSF1, RASSF5,
CHD3, CHD4, DBN1, CAMSAP3, ZFYVE26, BFSP2, BFSP1, KRT76, KRT71, PTK2, RAB3IP, FBLIM1, TPX2, MISP, ACTR3, ACTR2, S100A9, S100A8, RPGR, DYNC2H1, KIF2A, KIF2C, BRCA1, BRCA2, KIF24,
KIF23, PLK1, PLK3, PLK2, PLK4, IVL, NEB, NES, PDE4DIP, LATS2, LATS1, MAD1L1, TTLL5, TTLL6, HEPACAM2, FERMT1, SGO1, PKN2, CSNK1D, MTA1, PPP2R3C, CEP97, TMEM214, TPM4, TPM3,
TPM2, TPM1, TOR1A, CCT6A, CTDP1, FSCN1, TLK2, KIF20B, KIF20A, BUB1B, SNPH, BSN, HASPIN, CNFN, KATNA1, KNSTRN, RAPSN, BIRC6, BIRC5, SPRR1A, SPRR1B, HAUS8, HAUS6, HAUS7, HAUS4,
HAUS5, HAUS2, HAUS3, HAUS1, SDCBP, CYLD, CEP19, FBXO5, RITA1, CCDC85B, SNTB2, CORO1A, MID2, WASF3, PIBF1, POC5, SIRT2, CC2D2A, OFD1, GYPC, SNAP25, CCT8, CCT2, CCT3, CCT7,
CCT4, CCT5, CTNNB1, SNX4, SLC30A9, CNN1, CNN2, TUBB6, LRPPRC, MACF1, CEP152, MSN, CEP20, CDC42, CFAP20, SLC16A1, CACNA1C, NCOR1, TEC, ALS2, TUBB4B, RIPOR2, EHHADH, NME7, EPB42,
EPB41, SPICE1, CCDC61, UMOD, NF2, ATXN7, TRPC4, NOD2, DYNC1H1, CCNB2, CCNB1, LIMA1, TCHP, TCHH, KRT20, SPACA9, CEP295, CEP290, TNKS, TNNT3, TNNT2, PDLIM2, PKP4, LYST, TNNI2,
TNNI3, MZT1, GAN, HOMER2, SYBU, CROCC, KATNB1, ARPC1A, ANKRD26, RHOF, CHAMP1, INPPL1, ACTG1, ACTG2, SNORA29, CEP68, CEP63, SACK1D, NPM1, NEK1, SERP1, AJUBA, USP20, LCE1D, JTB,
MYO3A, RACGAP1, MAPRE1, SEPTIN9, SEPTIN7, ECT2, SPOCK1, FNBP1, MYO7A, WIPI1, DTL, MVP, DNM2, DNM1L, PLEKHG6, IFT140, NDRG1, SRC, LORICRIN, NTRK1, AKAP9, CETN3, CETN2, CETN1, PCLO,
DNAJC7, CDK5RAP2, WRAP73, CEP104, TCP11L1, TAOK2, ARHGDIB, ARHGDIA, USH1C, SELENOS, CDC16, MICAL1, MICAL3, CLTC, FLG, ESPL1, CCIN, GNAI2, GNAI3, GNAI1, IFT20, IFIT5, MAP1LC3A, MAP1LC3B, AUNIP,
APC2, TUBA3C, TUBA3D, CCDC14, CCDC15, TRIM63, RDX, KIZ, MAD2L1BP, VIM, BICD2, BICD1, BBS4, BBS7, MAK, NPHP4, RAB11FIP3, CLIP1, TBL1X, DRC4, ACTA1, SH3PXD2A, FYB1, CUL7, CUL3,
ARHGAP6, ANXA11, PTP4A1, NR1I3, MIB1, AMPH, TEK, CDK1, CDK2, CCDC92, STIL, TBL1XR1, BRSK2, PLEKHA7, ANLN, BCL10, FBXW11, MYH10, MYH13, PPP2R1A, SNCA, SSNA1, MC1R, MYOT, DDX11L8,
MYO6, LRRCC1, TUBB2A, TUBB2B, MTSS1, TOPBP1, CDSN, GSN, C2CD3, KIAA0586, CABYR, CEP131, CEP135, CHEK1, SEPTIN11, ZYX, PPP2CA, ARPC3, ARPC2, ARPC5, HID1, DDX11, TRIP10, PLEK2, PALLD,
MPDZ, MYO18A, MYO18B, SMC3, ARL8B, ARL8A, CDC42BPA, CDC42BPB, IQGAP1, IQGAP2, TUBA4A, TBC1D7, PARVG, AMOT, TRIOBP, DYNLRB2, DYNLRB1, PKHD1, SPATC1, UNC119, CCHCR1, TNIK, CEP89, CEP83, CEP85,
NOSTRIN, CYLC1, CYLC2, WDR62, SLC25A5, NEBL, SLC2A1, TBC1D30, TBC1D31, ADD3, ADD2, ADD1, SPRR2G, SPRR2F, SPRR2A, SPRR2B, KRT82, KRT84, STMN1, CEP164, CNP, ACTA2, RTTN, PEA15, TNNC1,
TNNC2, LDB3, MYH2, MYH1, MYH6, MYH7, MYH8, MYH9, SCEL, CEP85L, CAPN6, SEPTIN12, GRAMD2B, PARVB, TUBGCP2, TUBGCP3, TUBGCP4, TUBGCP5, TUBGCP6, KIF13A, NCKIPSD, SPTAN1, NIN, CEP162, TMOD4,
TMOD1, CD2AP, CPEB4, AAAS, GSDMC, HOXA13, BBOF1, PSMB7, PSMB3, LRIF1, IFT88, SORBS1, SORBS2, MAP1A, MAP1B, EPB41L2, ADAM17, CCNA1, NUP107, CDC42EP3, CDC42EP2, CDC42EP1, KRT31, XRCC4, ZNF415,
SIPA1L1, KLHL17, MEAF6, NOTCH3, IFT43, MARK1, PSMD10, DCX, RILPL1, RILPL2, NCOA5, HNRNPA1, IP6K2, CRHBP, FERMT3, USP10, KLC2, TSPYL2, DYNLT1, SYNPO2, TNKS2, BASP1, ROCK1, SCNN1D, RUSC1,
ZNF274, MAP2, PTPN21, AVIL, MAPKAPK2, CHRNA3, PRPH, KLK6, WAPL, RTRAF, CAPZA2, RGCC, NFATC2, NFATC4, MYADM, NIT2, SYNPO, HSCB, DDHD2, OGT, RIC8B, PHF8, KIF3B, KIF3A, VHL,
APBB3, SARM1, ERCC5, CTTNBP2NL, CHURC1, SRA1, PINK1, NPFFR2, POLR3E, POLR3H, ADAM8, HOOK3, KLHL41, DGCR8, HSPA1B, HSPA1A, KIF9, FHL2, UBQLN4, EPB41L4B, DDX60, NMT1, GRIN1, TCEA2, PNN,
DMD, VILL, GTF2F2, BIN1, RABGAP1, MARCKS, KRT2, KRT1, KRT8, SPTBN1, TFAP2A, RPA1, PHC3, APOB, WASHC3, TTBK2, LMNB1, MRPS23, DES, MPZL2, NHERF1, KRT17, KRT15, KRT19, CLK3,
HIP1, CTNS, ZMYND10, TAF5, FNIP2, KARS1, MCF2, SMNDC1, PCIF1, NDOR1, TWF1, ARPC4, TBCD, TBCC, TBCB, EXOSC9, LRRFIP1, RHBG, CIMAP3, SHMT2, FGF13, VCAM1, ERAL1, LCP1, NCAPH,
NCAPG, BCAS3, PPL, SYTL4, PLEKHH2, MTRR, EVC, PSMA1, TEX35, SMG7, MKKS, TUBD1, POLR1F, INPP5B, VPS37A, CASK, PMS2, CDC20, PPP1R12B, DNAH9, FAAP100, RP1, BPTF, KLHL20, NUDT21,
IFT57, IGF2BP2, KIF1B, CACNG8, NSFL1C, LAS1L, NEFM, PXK, STAG2, STN1, MDN1, AXIN2, TOPORS, NFE2, EYA2, CTAG2, ELL2, CTTN, PPP4R2, DZIP1, TLN1, STRN, FLOT1, APPBP2, EXOC7,
CENPU, CENPQ, CDK5R1, RBM39, SPAG6, SPAG1, TENM1, ABCA2, HARBI1, ZNF263, INTS6, MYL6, MYL5, MYL2, MYL3, MYL1, MYL9, GYS2, CPLANE2, DPYSL3, ITGB1BP1, SYNDIG1, MYO1B, MID1IP1, EIF1AD,
SMAD4, TTC8, CAPG, DBNL, CDK16, YIF1A, KRT77, DDX20, STOML2, NUDCD2, KIF2B, PCGF5, TTLL8, MYL6B, ACTL7B, ACTL7A, DZIP1L, GAPDH, FSCN3, FSCN2, TACC1, TACC3, INA, NFKBIL1, TNFAIP3,
ESPN, ARHGEF10, ZNF185, MYOM1, CORO1B, MID1, WASF1, WASF2, FLII, SNAP29, GRIA1, EML2, EML1, DRAM2, APEX1, ESRRA, NSMF, STAU1, DNALI1, CDC45, GFAP, SLC16A3, TTN, PAX2, CACNG5,
AIF1L, MCM2, BICDL1, LASP1, KPTN, NIBAN2, MYBPC3, MDH1, CASP8, AKT1, KRT24, MAP7D3, MAP7D1, PDLIM5, PDLIM7, PKP1, PCDHB4, THAP6, KALRN, SPMIP6, RHOQ, H1-0, FBXL7, BMF, CDH1,
NETO1, NUAK1, FGD4, KEAP1, MAPRE3, MAPRE2, SEPTIN2, MYL11, RAE1, PLEC, RELL1, NFE2L2, DNM3, EDA, ODAD1, TARS1, MYCBP, NDRG2, AKAP4, TUBE1, SERGEF, AHNAK, DPF2, ZNF174, ZNF175,
DNAI1, DNAI2, HINT1, OR2A4, SNORA25, FEZ1, NARF, MPRIP, CDC6, CDC7, WDR35, DYNC2I2, ZBTB18, PPP1R42, WASL, FNTA, BBS2, RAB11FIP5, CLIP2, GAS2, SH3PXD2B, SMARCA2, HOXC8, POLR2C, FARP1,
STXBP4, HAP1, CDK5, PRKCI, BRSK1, MYH11, MYH14, RANBP9, CAPRIN2, COP1, LSP1, STK26, STK24, ID2, ID3, PHLDB2, WIPF1, GTF2E1, RAI14, SRGAP3, SRGAP2, MCM3, KIFAP3, TAF1A, AATF,
MAGI2, DSTN, HSPA6, TTK, SHROOM2, VASP, KIF5B, NEURL1, F11R, NUP35, SLC1A4, ATRIP, CNIH2, KRT80, TSEN2, SEMA4C, HTRA2, MYH3, MYH4, STUB1, CAPN2, TBCE, AK5, PARVA, ALDOA,
ALDOB, ZNF74, SELE, PTPN13, PTPN14, DAG1, SH3KBP1, NICN1, IFT81, DRC1, SORBS3, EPB41L3, SHANK2, RSPH9, GAS2L1, GAS2L2, KRTAP26-1, CDC42EP5, ABI2, ABI1, KRT39, KRT32, KRT35, KRT34, KRT37,
KRT36, GPR142, RIN1, ACTN1, PDXP, IFT46, MAP1LC3B2, ACTR3B, WDR19, KRT33B, KRT33A, MYO19, TRIM9, PFN3, PFN4, MYH7B, UBXN11, EMD, ACOT13, MYO15A, IFFO1, KLC3, KLC4, KIFC2, KIFC1,
GDPD2, TPPP3, KBTBD8, NEIL1, SPEF1, HERC2, LRP4, PTPN20, TTC21B, RELB, KRTAP17-1, KIF16B, SNCG, RNF128, RMDN2, RMDN1, MTUS2, DOCK2, TEKT1, TEKT3, TEKT2, TEKT5, TEKT4, RANGAP1, INO80,
HCK, LMOD1, LMOD3, APBB1IP, PHF1, KIF3C, TMSB4Y, WDR1, CYS1, PSKH1, ARPC5L, BAIAP2L1, TRADD, KLHL42, HOOK1, WDR47, KIF21A, TPGS2, GCOM1, KRT222, DYNC2LI1, KIF6, KIF7, RACK1, KLHL3,
TCTN2, TCTN1, IRAG2, KIF21B, DAPK3, SNTA1, KRT38, SPIRE1, SPIRE2, EPB41L4A, KRTAP20-3, KRTAP20-4, SYNC, DNAH14, DNAH10, DNAH12, TTLL11, PNP, KRTAP19-2, KRTAP19-3, KRTAP19-1, KRTAP19-6, KRTAP19-7, KRTAP19-4, KRTAP19-5,
KRTAP19-8, ARHGAP26, RND1, KRT9, ZNF365, TRIP6, NEK8, CCDC6, EVC2, KRTAP21-3, KRTAP21-2, KRTAP6-3, ERMN, CASS4, KRT12, FUZ, SFI1, KRTAP25-1, KIF4B, DNAJC24, TWF2, AKAP11, BOD1, MYBPH, POTEI,
WBP2NL, TBCEL, KIF26A, KIF26B, JUP, NOS1, TUBAL3, REEP3, REEP4, IFT38, PTPN7, PTPN4, JMY, INVS, DIDO1, INPP5E, TMSB15A, KRTAP8-1, IFT54, KRT40, DNAH6, DNAH5, FLNC, IFT52, KIF17,
KIF12, KIF1A, KIF1C, SNX10, HAX1, AXIN1, ABRA, KRTAP13-4, KRTAP13-1, KRTAP13-2, KRTAP13-3, RHOA, CIRSR, TRAF4, GRM5, GRM1, KRTAP20-2, KRTAP20-1, ELMOD3, MAST1, SGCG, SGCE, SGCB, SGCA, SGCZ,
ENC1, ANK2, ANK3, COTL1, SSH3, TRIB2, DNAH11, FNBP1L, GABARAP, RAD51, MYL4, FAM110A, FAM110B, CORO2A, MAP2K1, MAP2K6, IFT80, DPYSL2, RAPH1, MYO1H, MYO1G, MYO1D, MYO16, MYO10, RASSF3,
RASSF7, MCPH1, CORO6, ERC2, ACTR6, RUVBL1, KIF25, KIF27, KIF22, CCDC39, CRIPT, TTLL4, TTLL7, TTLL1, TTLL9, EVL, FTCD, TNS1, TNS4, TMEM216, TACC2, ATF4, DRP2, TRPV4, ACTBL2,
VRK1, MYOM2, SNTB1, CORO1C, FSD1, LDLRAP1, PPP4R3A, PPP4R3B, EML3, EML6, EML4, EML5, TUBB1, ASB14, RCSD1, CRMP1, AFAP1, IFT172, NME9, KATNAL1, KATNAL2, PPP1R18, MYBPC2, MYBPC1, RASSF10,
SYNPO2L, KRT28, KRT23, KRT26, KRT27, KRT25, KRTAP21-1, PDLIM1, PKP2, SLMAP, IFT74, TRIM36, KITLG, ZNF207, KRTAP27-1, TRIP4, AKAP12, RP1L1, FGD5, FGD6, FGD1, FGD3, FGD2, NEXN, SEPTIN4,
PARP3, YES1, MYO7B, CSRP3, ARAP3, RBBP6, STAU2, DNM1, CLNS1A, SPAG17, USH1G, SAC3D1, ACTRT1, ACTRT2, ACTRT3, ACTL9, ACTL8, MAP1LC3C, LRWD1, TUBA3E, FIGN, TRIM67, LCA5, BBS9, BBS1,
BBS5, PPP4C, NPHP1, KRTAP22-1, KRTAP22-2, UACA, SCYL1, PRKCE, NINL, KRTAP23-1, UBXN6, MYH15, IVNS1ABP, NAV1, LZTS2, WDPCP, CCDC124, DNMBP, GABARAPL1, GABARAPL3, DVL1, CEP57L1, KRTAP6-2, KRTAP6-1, WIPF2,
KRTAP15-1, SPAG4, PPP2CB, ERCC6L2, TRIP11, DNAL4, DYNLT2, FRY, PACSIN2, PTK2B, TUBA4B, CARMIL1, GPHN, MVB12A, ANKRA2, FRMD4A, FRMD4B, ODAD2, PDCD6IP, PPP2R2B, SHROOM3, SHROOM1, KIF5A, KIF5C, RPS7,
NEURL4, LMNTD1, RSPH4A, STX1B, DNAAF1, KIFBP, SPRY2, CC2D1A, CEP170B, FKBP4, KIF13B, KY, MYO5C, MYO5B, MYO5A, COA8, PDE4D, ALDOC, TMOD2, FAAH, ITGA8, KRTAP2-3, KRTAP2-2, KRTAP2-1, PTCH1,
PTPN12, KRTAP11-1, FHOD3, TTC28, IFT56, FKBP15, KRTAP1-1, KRTAP1-3, KRTAP1-4, KRTAP1-5, EPB41L5, ADAM10, KRTAP29-1, ACTN4, KRTAP3-2, KRTAP3-3, KRTAP3-1, IGBP1, KRTAP10-7, KRTAP10-6, KRTAP10-3, KRTAP10-2, KRTAP10-1, MYLK3, SOS1,
LYN, MYO15B, FERMT2, CARMIL2, IFFO2, RPTN, NRP1, YWHAE, SCNN1A, EPHA4, FGR, NEIL2, SPEF2, LRP8, MYCBP2, LRRC10, CHRNA7, FBXO45, P2RX2, P2RX4, P2RX6, SHARPIN, CAPZA3, KRT6B, KRT6A,
LMOD2, DAB1, RAB5A, DRD2, PROCR, RFLNB, TADA3, CAMK2B, JAK2, JAK3, JAK1, RAB22A, DNM1P46, RB1, KNCN, ADORA1, FHL3, YEATS2, HDAC4, CST6, CTNNA2, CTNNA3, APP, KRTAP24-1, KRTAP5-10,
KRTAP5-11, RINL, PREPL, LMNB2, CHRFAM7A, HSPB7, VAPA, ACTR10, MYL12B, MYL12A, MYLIP, MAPK14, DYNLT4, SLF1, TYK2, CHRM1, KRTAP10-8, KRTAP10-5, KRTAP10-4, NOS2, SLC8A3, CGN, PLEKHH3, PLEKHH1, MFN2,
ARRB2, ARRB1, FRMPD4, FRMPD1, FRMPD3, FRMPD2, GRIK2, GRIK5, PADI6, SSX2, MST1R, CAMK2N1, KRTAP9-8, KRTAP9-9, KRTAP9-1, KRTAP9-2, KRTAP9-3, KRTAP9-4, KRTAP9-6, KRTAP9-7, MYOZ2, MYOZ1, SPIN1, RANBP10, PSTPIP2,
PSTPIP1, MSRB1, OPHN1, MYRIP, KAT2B, KAT2A, GRM3, ELMOD1, ELMOD2, KRTAP4-8, KRTAP4-1, KRTAP4-3, KRTAP4-2, KRTAP4-5, KRTAP4-4, KRTAP4-7, KRTAP4-6, KRTAP12-1, KRTAP12-3, KRTAP12-2, KRTAP12-4, MAST2, STRBP, KRTAP5-4, KRTAP5-5,
KRTAP5-6, KRTAP5-7, KRTAP5-1, KRTAP5-2, KRTAP5-3, KRTAP5-8, KRTAP16-1, DNHD1, MPP1, MAP2K5, IFT122, CAP1, GRIN2C, KRT75, KRT74, KRT73, KRT72, KRT79, KRT78, CBY1, CIT, TSSK2, RPS6KA1, RPS6KA2, CTNNAL1,
EPS8, IRS1, EIF6, MNS1, KRTAP4-11, KRTAP4-12, FMN1, FMN2, MYD88, HSPH1, YWHAZ, SPECC1L, ARHGAP32, ARHGAP35, ARHGAP39, SS18, NME1, FRMD8, FRMD1, IFT25, MICALL2, VPS18, ASPM, MAP7D2, PDLIM3,
ELMO1, ELMO2, ELMO3, TNNI1, KRTAP10-9, HOMER3, WHRN, PPP1R9A, PPP1R9B, TXNDC9, SEPTIN14, VANGL2, COBL, MAP9, E4F1, CCSER2, NETO2, MED28, ENAH, SEPTIN8, SEPTIN5, SEPTIN6, SEPTIN1, SEPTIN3, STK17B,
NUSAP1, CRYAB, CFL2, CFL1, KRTAP10-12, KRTAP10-11, KRTAP10-10, GJA1, LURAP1, SPAG16, ATM, FRMD5, FRMD6, FRMD7, PKNOX2, FRMD3, VPS41, IFT27, IFT22, TFPT, MLPH, DHCR24, NUBP2, GAS7, FYN,
FARP2, PRKCZ, CGNL1, RANBP1, PLCB4, LZTS1, CASP14, SH2B2, ITPR1, HSBP1, NDN, MAP6D1, SHROOM4, IFNGR1, TRIM32, HIP1R, SSX2B, SPRR2E, SPRR2D, STX1A, KRT81, KRT83, KRT85, KRT86, STK39,
HRNR, SEPTIN10, VPS16, USP2, ARC, TMOD3, SLC7A11
